Organism: Xenopus laevis
Source: Alliance of Genome Resources disease annotations
Evidence codes: IEA electronic annotation

Associated genes (4):
- kiss1r.S (KISS1 receptor S homeolog): marker via orthology, IEA based on KISS1R (Hsa)
- vegfc.L (vascular endothelial growth factor C L homeolog): marker via orthology, IEA based on VEGFC (Hsa)
- vegfc.S (vascular endothelial growth factor C S homeolog): marker via orthology, IEA based on VEGFC (Hsa)
- kiss1r.L (KISS1 receptor L homeolog): marker via orthology, IEA based on KISS1R (Hsa)

Further genes annotated to more specific terms (6):
prcc.L, myc.L, met.L, myc.S, met.S, prcc.S

Disease: papillary carcinoma
A carcinoma that is derives from epithelial cells with finger like projections.
Identifier: DOID:3113
Synonyms: papillary carcinomas
Parent terms: is a carcinoma; is a squamous cell neoplasm
Child terms with annotated genes: papillary renal cell carcinoma (6)
